Organism: Homo sapiens
Source: Harmonizome dataset Rummagene Transcription Factor Associations 2026
Set type: transcription factor
Association: gene-transcription factor associations from automated text-mining of biomedical literature
Measurement: association by text-mining

Genes (700):
EEF1AKMT4, TRIM47, RALGDS, TFPT, ASPG, GTF3C5, RING1, ARL4D, ELSPBP1, GRM7, HAUS8, ZFP2, RCSD1, PIK3IP1, USP17L2, FGA, CCDC86, GPR119, HINT2, MEX3D, COMMD3, NTRK1, PRIMA1, SH3RF2, H1-0,
PARK7, GRXCR2, RCL1, LYVE1, CES1, PACS2, ZC3H6, AFMID, CFAP46, KRT20, MCRIP1, DTX1, B4GALNT2, MEGF11, DLX1, PDPN, SPANXB1, WNT10B, GRAMD1A, RAB34, CST4, GNAZ, MYPOP, PABIR3, PRLH,
GZMB, ALAS2, CREB3, AQP9, PRR23B, CRIP2, DLG3, TPRA1, KCND2, NDST3, THAP7, TMEM52B, FBXO17, PSG5, ESRRB, TBC1D19, MSS51, KRTAP2-2, WFS1, CGREF1, GPR3, SIRAL2, ZNF439, KCNJ13, SIT1,
KANK4, H1-5, PKIG, KLRC2, EXOSC1, NKX6-1, DHDDS, NME2, CEACAM5, LGSN, TNFSF14, APOL2, ABCF3, NPAS4, RIPPLY2, SPRED3, PRAMEF33, UBALD2, ZYG11A, NAALADL1, TOP1MT, COL21A1, BBOX1, DUS2, TBC1D25,
MRGPRD, SLC12A1, MFSD2B, HLA-DQA1, RPP25, MRPS5, PPM1M, HEXIM2, HAO1, PPP1R9B, PYM1, KLK10, MORC2, HOOK2, PFKFB1, ZNF789, AKR1A1, LNC-LBCS, OR13C3, NHLRC4, ZNF746, HAS1, IFNL1, CTHRC1, MSRA,
RAB9A, LCP2, MRPL54, FOXC2, TEDC1, PEX7, FSTL5, HSF5, PARP15, BEX1, MFAP4, SLC25A41, KRTAP4-6, ADPRS, TP53I11, ADAM33, THBS4, CHST14, SPANXD, CD300A, CRY2, SAMSN1, TRNAU1AP, GDF6, SSX5,
VSNL1, ITGA2B, ERBB4, CENPW, APLN, DDI2, LYPD5, AP1M2, NUDT1, HID1, AKNA, MON1A, CDC14C, OSTF1, STARD3, DBP, ARC, CDCA5, H2BC13, ENPP7, CC2D1A, LHFPL3, THRSP, NKX2-1, PDXP,
IGF1, PSME2, SUSD1, PPIB, TEX15, MRNIP, SI, PLIN5, RELL2, MOAP1, AS3MT, SCN4B, CDC34, ANO8, KCNJ14, GOLGA6B, GRIN1, ARL4C, NSG2, RIPK4, TSR2, HSD17B3, HS3ST5, ESS2, CCDC107,
RBKS, PMF1, LDLRAP1, CHRNA1, HOXB3, KCNH8, CTNNA3, TMEM151B, GH1, P2RY10, BLNK, SGK3, TRPC7, MPV17L2, LAMTOR2, BARX1, JMJD6, CYP1A1, MAGEF1, ZACN, ICAM3, PLG, CXXC1, KRTAP19-6, CUEDC2,
SMUG1, ADAM19, KLHDC3, BTN1A1, CALCB, NDUFC1, IER5, OLFM3, GPR4, S100A2, RLN3, CAPN1, CYP2D7, KLHL30, RBM24, MYBPC2, MOSPD3, SMIM29, ATG4B, VCX3B, H2AC6, LRP3, DRAP1, UCP3, ACVR1C,
TOR3A, IFFO2, ALKBH4, ERG, KCNIP2, JPH3, RERG, NOVA1, TRIM15, PLVAP, DPH1, ABCA8, SULT2B1, BCL11B, PRR14, FAM177B, PFDN6, IL11, PPCDC, GHRH, ZNF79, HEATR9, SMAD7, SERPINE1, PAXX,
ABCA4, GK3, DRC5, BRI3, VSX2, GALNT14, EN2, PRMT2, DEFB116, LRTOMT, XYLT1, HAAO, AK7, MAP6D1, LYL1, IL33, SLC35E4, RPS28, RAX2, OTOR, ACKR2, PELI3, SLC5A9, SLC10A2, TUBA3D,
KL, PGA5, CLDN5, ZNF703, CCDC177, NCBP2AS2, RET, OR8D1, TMEM115, TCN1, PREX2, FUNDC1, ELK1, MOV10L1, DNAJC17, CNNM2, PDZRN4, CPXCR1, FAM43A, H2AC25, NKX2-6, OVOL1, RAB3A, HOXA4, IER3,
VSTM1, CAPN6, HSD11B1L, TLCD4-RWDD3, CYP2W1, GYPB, COX7B, NUDT10, CALB2, NOC4L, RNF181, PHLDB1, FADS6, MVK, MRPS7, FAM131C, DALRD3, KRTAP21-1, EVI2B, ZC3HC1, CHRNG, ANKZF1, KIF5C, DNASE1L3, RBM44,
CRB1, ROBO4, CHKB, OXLD1, SLC43A1, FAM3B, RBPMS, INPP1, LYPD3, PROP1, ASB16, GPA33, CHRNE, RRAS, MYT1L, CCDC88B, ALOXE3, PGLS, TMEM177, SEMG1, GADD45GIP1, MRPS34, OR7C1, RAPGEF4, NUMBL,
LCN12, TK1, MT1X, AIF1L, ASZ1, SPHK1, FAM47E, SH3GL1, ZG16, NECTIN4, GPR21, PFKFB3, TMEM150A, EIF4EBP1, COX4I2, APLP1, SPSB4, KCNMB1, PABPC5, CARHSP1, FLYWCH1, DNAH8, PLAAT3, H2AC21, PSMC1,
PIR, NPC2, MAD2L1BP, SCN7A, RPUSD2, PROCR, NT5DC2, APBA3, PNPLA4, ADGRG5, MAP3K10, LRRC56, TIMP4, TRPC4, KBTBD3, SLC18A3, SLC26A7, ST6GALNAC2, SLC2A10, S1PR4, AXIN1, GRIK5, MMP14, ZNF404, SLC37A2,
TFF3, TYRO3, CPE, PTRH1, ZNF157, TMEM187, OR2L13, CHODL, TAGLN3, ZSCAN23, MOB3A, TUBB8, LMO1, CCDC12, FMO1, KAZALD1, KRT1, GNL1, IER2, ZNF396, ZNF763, LRRC19, TMED3, BEX3, CCDC62,
TCTA, CCT8L2, MYCN, TMEM51, SLC10A5, NXNL2, FBXW4, ICA1, FKBP2, GPRIN1, FYB2, TMEM242, ZNF705G, MAD1L1, ARHGEF9, OR6A2, MMP24OS, TAF1L, CXCL14, TRPC6, GREP1, TRIB2, REC8, CNPY2, SEMA4C,
OSR1, TMEM269, SLC35F1, HLA-C, PMM1, LCE2B, CX3CR1, TNNT2, GDF11, BPHL, PMEPA1, PCDHGA9, SHANK2, SEC11C, ZSCAN5B, HMCN2, PLD2, CFHR4, HBE1, SLC5A10, COX17, RHO, EVX1, PCIF1, LRWD1,
CXCR3, UNC93A, HLX, BCL2L10, THBS2, SLC30A8, GPKOW, GKN2, SPDYC, DDIT4, SYNPR, ARL2, H2AC13, PGF, KLC2, FAM135B, AREG, SIX1, FSTL4, ZSCAN22, DDX25, PRSS53, LYPD1, ZIM3, IFIT3,
KLK8, HOXB4, COL5A1, PTGDR, CHRNA6, BRF1, ENTPD2, COL11A1, PLD5, TAFA3, PLA2G4B, BTLA, SLN, EPS8L3, DMP1, DTX4, VWA3A, H2BC9, CA3, PTK6, JAZF1, SLC35C1, PIK3CG, ITGAE, MXD3,
MYL7, KLHL22, DSCAM, SUN2, SLC15A1, UGT2A1, S100A7A, MRPL27, HMOX1, CYP17A1, FZD2, BTNL3, ABCB9, SAC3D1, JPH4, TEF, ITPKB, LENG1, TFAP2A, ASB13, PLAUR, RIMBP2, DNLZ, HPDL, CYP11A1,
TLE6, SERPINB4, RUNX1T1, FEZ1, RELB, NDP, ELMOD1, MPC1L, DENND1A, ZSCAN4, CEP83, SYCP1, GCG, MYOM1, SLC51A, NOXO1, FBXO4, ZFTRAF1, KLRC4, CD59, EVA1B, DIRAS3, DTX2, CHI3L2, PCED1B,
ARHGAP45, SLC6A2, CFAP74, TRIR, KNCN, HOMER3, SPATA18, DGKE, HOXC5, MFAP2, CYP3A4, PXMP4, CENPA, CARD10, MIEF2, ZFP62, BTG4, MORN3, UBE2F, LRAT, CCNQ, RPP21, GP5, HYAL1, KIF5A,
GUCA2A, GUCA1A, BHLHE23, USH1C, BIRC7, NCALD, SLC7A9, RSPH9, ATXN7L2, ZDHHC18, DLX5, NOL12, COL19A1, MSX1, VWA7, LAMB3, DNPEP, PUS10, MMP8, CFAP53, TM4SF20, FOXL2NB, IRAG1, XAGE2, PSG2,
OR2D2, RNF121, GOLGA6A, MIEN1, CAPN5, KLHDC8B, GRM2, DHRS1, NAPA, SURF1, SPAG7, LRRC8E, GPANK1, ADORA1, ZNF764, SCG5, STAP2, LIPF, NDUFB3, AIM2, FRMD1, CRELD2, SEMA4F, OR9A4, DPF1,
SPSB2, OR1C1, PRDM6, ARL3, GAST, PYDC1, OR2AJ1, TRIML1, CEACAM16, PDE11A, ZNG1F, FGF21, GNG11, NFE2, ALKBH2, MRPL17, ADH1C, TCP11, CYP2C19, PSMG3, ALDH1L1, CRELD1, DCHS1, SNAPC2, LCP1

Gene list: PMC12172627-NIHMS2085635-supplement-5.xlsx-E2F1_GENIE_Results-Unnamed_1_E2F1
Study: PMC12172627
